resistance to enzymatic treatment: decreased (part 1 of 2)
Saccharomyces cerevisiae S288C, Saccharomyces Genome Database phenotype annotations

The level of resistance to treatment with enzymes.

Genes whose perturbation gives this phenotype (269):
- AAT2: null, systematic mutation set, zymolyase 20T, 3 on a scale of 1 to 3, where 3 indicates the highest sensitivity; growth reduced to less than or eq PMID:26341223
- ACS1: unspecified, classical genetics, zymolyase 20T (3 mg/ml), hypersensitive PMID:9335584
- ADA2: null, classical genetics, zymolyase 20T (2 mg/ml) PMID:11523784
- ADH3: null, systematic mutation set, zymolyase 20T, 1 on a scale of 1 to 3, where 3 indicates the highest sensitivity; growth reduced to 50-26% that of  PMID:26341223
- ADK1: null, systematic mutation set, bacterial restriction endonuclease EcoRI; in vivo expression vector PMID:23586741; null, systematic mutation set, zymolyase 20T, 2 on a scale of 1 to 3, where 3 indicates the highest sensitivity; growth reduced to 25-11% that of  PMID:26341223
- ADO1: null, systematic mutation set, bacterial restriction endonuclease EcoRI; in vivo expression vector PMID:23586741
- AKR1: null, systematic mutation set, bacterial restriction endonuclease EcoRI; in vivo expression vector PMID:23586741; null, systematic mutation set, zymolyase 20T, 3 on a scale of 1 to 3, where 3 indicates the highest sensitivity; growth reduced to less than or eq PMID:26341223
- ALG6: null, systematic mutation set, zymolyase 20T, 1 on a scale of 1 to 3, where 3 indicates the highest sensitivity; growth reduced to 50-26% that of  PMID:26341223
- ARC18: null, systematic mutation set, zymolyase 20T, 3 on a scale of 1 to 3, where 3 indicates the highest sensitivity; growth reduced to less than or eq PMID:26341223
- ARP5: null, systematic mutation set, bacterial restriction endonuclease EcoRI; in vivo expression vector PMID:23586741; null, systematic mutation set, zymolyase 20T, 1 on a scale of 1 to 3, where 3 indicates the highest sensitivity; growth reduced to 50-26% that of  PMID:26341223
- ARV1 (sterol homeostasis protein ARV1): null, systematic mutation set, zymolyase 20T, 3 on a scale of 1 to 3, where 3 indicates the highest sensitivity; growth reduced to less than or eq PMID:26341223
- ASC1: null, classical genetics, Zymolyase 100T PMID:17704055
- ASF1: null, systematic mutation set, zymolyase 20T, 1 on a scale of 1 to 3, where 3 indicates the highest sensitivity; growth reduced to 50-26% that of  PMID:26341223
- ATG11: null, systematic mutation set, zymolyase 20T, 1 on a scale of 1 to 3, where 3 indicates the highest sensitivity; growth reduced to 50-26% that of  PMID:26341223
- ATG32: unspecified, classical genetics, zymolyase 20T (3 mg/ml), hypersensitive PMID:9335584
- ATP2: null, systematic mutation set, bacterial restriction endonuclease EcoRI; in vivo expression vector PMID:23586741
- AVT6: null, systematic mutation set, zymolyase 20T, 1 on a scale of 1 to 3, where 3 indicates the highest sensitivity; growth reduced to 50-26% that of  PMID:26341223
- BCK1: null, classical genetics, Zymolyase, hypersensitivity PMID:18184748; null, systematic mutation set, bacterial restriction endonuclease EcoRI; in vivo expression vector PMID:23586741; null, systematic mutation set, zymolyase 20T, 3 on a scale of 1 to 3, where 3 indicates the highest sensitivity; growth reduced to less than or eq PMID:26341223
- BEM1: null, systematic mutation set, zymolyase 20T, 1 on a scale of 1 to 3, where 3 indicates the highest sensitivity; growth reduced to 50-26% that of  PMID:26341223
- BEM2: null, classical genetics, zymolyase 20T (2 mg/ml) PMID:11523784
- BIK1: null, systematic mutation set, bacterial restriction endonuclease EcoRI; in vivo expression vector PMID:23586741
- BMH1: null, systematic mutation set, zymolyase 20T, 1 on a scale of 1 to 3, where 3 indicates the highest sensitivity; growth reduced to 50-26% that of  PMID:26341223
- BST1: null, systematic mutation set, zymolyase 20T, 2 on a scale of 1 to 3, where 3 indicates the highest sensitivity; growth reduced to 25-11% that of  PMID:26341223
- BUD32 (serine/threonine protein kinase BUD32): null, systematic mutation set, bacterial restriction endonuclease EcoRI; in vivo expression vector PMID:23586741; null, systematic mutation set, zymolyase 20T, 3 on a scale of 1 to 3, where 3 indicates the highest sensitivity; growth reduced to less than or eq PMID:26341223
- BUD8: unspecified, classical genetics, zymolyase 20T (3 mg/ml), hypersensitive PMID:9335584
- BUR2: null, systematic mutation set, bacterial restriction endonuclease EcoRI; in vivo expression vector PMID:23586741
- CAX4: unspecified, classical genetics, zymolyase 20T PMID:7992502; null, systematic mutation set, bacterial restriction endonuclease EcoRI; in vivo expression vector PMID:23586741; null, systematic mutation set, zymolyase 20T, 2 on a scale of 1 to 3, where 3 indicates the highest sensitivity; growth reduced to 25-11% that of  PMID:26341223
- CCR4: null, systematic mutation set, bacterial restriction endonuclease EcoRI; in vivo expression vector PMID:23586741; null, systematic mutation set, zymolyase 20T, 1 on a scale of 1 to 3, where 3 indicates the highest sensitivity; growth reduced to 50-26% that of  PMID:26341223
- CCW12: null, classical genetics, Zymolyase (1 U/ml) PMID:17315267
- CCW14 (Ccw14p): null, classical genetics, Zymolyase (10 ug/ml) PMID:9079899
- CDC10: null, systematic mutation set, zymolyase 20T, 2 on a scale of 1 to 3, where 3 indicates the highest sensitivity; growth reduced to 25-11% that of  PMID:26341223
- CDC40: null, systematic mutation set, bacterial restriction endonuclease EcoRI; in vivo expression vector PMID:23586741
- CGI121: null, systematic mutation set, bacterial restriction endonuclease EcoRI; in vivo expression vector PMID:23586741
- CHC1: null, systematic mutation set, zymolyase 20T, 1 on a scale of 1 to 3, where 3 indicates the highest sensitivity; growth reduced to 50-26% that of  PMID:26341223
- CIS3: null, systematic mutation set, bacterial restriction endonuclease EcoRI; in vivo expression vector PMID:23586741
- CLA4: null, classical genetics, zymolyase 20T, hypersensitive PMID:17895367
- CNM67: null, systematic mutation set, bacterial restriction endonuclease EcoRI; in vivo expression vector PMID:23586741
- CSF1: null, systematic mutation set, zymolyase 20T, 2 on a scale of 1 to 3, where 3 indicates the highest sensitivity; growth reduced to 25-11% that of  PMID:26341223
- CTF4: null, systematic mutation set, bacterial restriction endonuclease EcoRI; in vivo expression vector PMID:23586741; null, systematic mutation set, zymolyase 20T, 1 on a scale of 1 to 3, where 3 indicates the highest sensitivity; growth reduced to 50-26% that of  PMID:26341223
- CTF8: null, systematic mutation set, bacterial restriction endonuclease EcoRI; in vivo expression vector PMID:23586741
- CTK3: null, systematic mutation set, zymolyase 20T, 1 on a scale of 1 to 3, where 3 indicates the highest sensitivity; growth reduced to 50-26% that of  PMID:26341223
- CWP2: unspecified, classical genetics, zymolyase 20T (3 mg/ml), hypersensitive PMID:9335584
- DBP7: null, systematic mutation set, zymolyase 20T, 2 on a scale of 1 to 3, where 3 indicates the highest sensitivity; growth reduced to 25-11% that of  PMID:26341223
- DCC1: null, systematic mutation set, bacterial restriction endonuclease EcoRI; in vivo expression vector PMID:23586741
- DCG1: unspecified, classical genetics, zymolyase 20T (3 mg/ml), hypersensitive PMID:9335584
- DDC1: null, systematic mutation set, bacterial restriction endonuclease EcoRI; in vivo expression vector PMID:23586741
- DEF1: null, systematic mutation set, zymolyase 20T, 3 on a scale of 1 to 3, where 3 indicates the highest sensitivity; growth reduced to less than or eq PMID:26341223
- DIG1: null, systematic mutation set, zymolyase 20T, 1 on a scale of 1 to 3, where 3 indicates the highest sensitivity; growth reduced to 50-26% that of  PMID:26341223
- DIT1: unspecified, classical genetics, glusulase treated, spores are more sensitive than wildtype, lysing after 30 minutes PMID:2249774
- DIT2: unspecified, classical genetics, glusulase treated, spores are more sensitive than wildtype, lysing after 30 minutes PMID:2249774
- ECM11: unspecified, classical genetics, zymolyase 20T (3 mg/ml), hypersensitive PMID:9335584
- ECM12: unspecified, classical genetics, zymolyase 20T (3 mg/ml), hypersensitive PMID:9335584
- ECM13: unspecified, classical genetics, zymolyase 20T (3 mg/ml), hypersensitive PMID:9335584
- ECM16: unspecified, classical genetics, zymolyase 20T (3 mg/ml), hypersensitive PMID:9335584
- ECM19: unspecified, classical genetics, zymolyase 20T (3 mg/ml), hypersensitive PMID:9335584
- ECM2: unspecified, classical genetics, zymolyase 20T (3 mg/ml), hypersensitive PMID:9335584
- ECM29: unspecified, classical genetics, zymolyase 20T (3 mg/ml), hypersensitive PMID:9335584
- ECM33: unspecified, classical genetics, zymolyase 20T (3 mg/ml), hypersensitive PMID:9335584; null, systematic mutation set, zymolyase 20T, 2 on a scale of 1 to 3, where 3 indicates the highest sensitivity; growth reduced to 25-11% that of  PMID:26341223
- ECM7: unspecified, classical genetics, zymolyase 20T (3 mg/ml), hypersensitive PMID:9335584
- ECM9: null, classical genetics, zymolyase 20T (100μg/ml), null mutant is more susceptible to zymolyase digestion; indicative of a cell wall integrity defect PMID:40049413
- EDE1: null, systematic mutation set, zymolyase 20T, 1 on a scale of 1 to 3, where 3 indicates the highest sensitivity; growth reduced to 50-26% that of  PMID:26341223
- END3: null, systematic mutation set, zymolyase 20T, 1 on a scale of 1 to 3, where 3 indicates the highest sensitivity; growth reduced to 50-26% that of  PMID:26341223
- ERD1: null, systematic mutation set, zymolyase 20T, 3 on a scale of 1 to 3, where 3 indicates the highest sensitivity; growth reduced to less than or eq PMID:26341223
- ERG4: null, classical genetics, zymolyase 20T, hypersensitive PMID:17895367
- ERG6: null, systematic mutation set, zymolyase 20T, 1 on a scale of 1 to 3, where 3 indicates the highest sensitivity; growth reduced to 50-26% that of  PMID:26341223
- ERI1: null, classical genetics, permissive temperature (23°C) | zymolyase 20T, sensitive to cell lysis in mid-log phase or stationary phase PMID:15163411
- EXO1: null, systematic mutation set, bacterial restriction endonuclease EcoRI; in vivo expression vector PMID:23586741
- FES1: null, systematic mutation set, zymolyase 20T, 3 on a scale of 1 to 3, where 3 indicates the highest sensitivity; growth reduced to less than or eq PMID:26341223
- FPS1: null, homozygous diploid, Zymolyase 100T PMID:23065846; null, systematic mutation set, zymolyase 20T, 2 on a scale of 1 to 3, where 3 indicates the highest sensitivity; growth reduced to 25-11% that of  PMID:26341223
- FRE8: null, systematic mutation set, zymolyase 20T, 3 on a scale of 1 to 3, where 3 indicates the highest sensitivity; growth reduced to less than or eq PMID:26341223
- GAL11: null, systematic mutation set, zymolyase 20T, 1 on a scale of 1 to 3, where 3 indicates the highest sensitivity; growth reduced to 50-26% that of  PMID:26341223
- GAL83: null, classical genetics, zymolyase 20T (1U/ml), growth reduced by 30% PMID:24486034
- GAS1: null, systematic mutation set, zymolyase 20T, 3 on a scale of 1 to 3, where 3 indicates the highest sensitivity; growth reduced to less than or eq PMID:26341223
- GCN5: null, systematic mutation set, bacterial restriction endonuclease EcoRI; in vivo expression vector PMID:23586741
- GET2: null, classical genetics, Zymolyase PMID:10929718
- GLO3: null, systematic mutation set, zymolyase 20T, 1 on a scale of 1 to 3, where 3 indicates the highest sensitivity; growth reduced to 50-26% that of  PMID:26341223
- GON7: null, systematic mutation set, zymolyase 20T, 3 on a scale of 1 to 3, where 3 indicates the highest sensitivity; growth reduced to less than or eq PMID:26341223
- GRX5: null, systematic mutation set, zymolyase 20T, 1 on a scale of 1 to 3, where 3 indicates the highest sensitivity; growth reduced to 50-26% that of  PMID:26341223
- GUP1: null, classical genetics, Zymolyase 100 T (5μg/ml), increased sensitivity with a degradation rate of 0.72% per min as opposed to 0.41% per min in wt cel PMID:17042752; null, systematic mutation set, zymolyase 20T, 2 on a scale of 1 to 3, where 3 indicates the highest sensitivity; growth reduced to 25-11% that of  PMID:26341223
- HCA4: unspecified, classical genetics, zymolyase 20T (3 mg/ml), hypersensitive PMID:9335584
- HOC1: null, systematic mutation set, zymolyase 20T, 1 on a scale of 1 to 3, where 3 indicates the highest sensitivity; growth reduced to 50-26% that of  PMID:26341223
- HOG1: null, classical genetics, Zymolyase, hypersensitivity PMID:18184748; null, systematic mutation set, zymolyase 20T, 3 on a scale of 1 to 3, where 3 indicates the highest sensitivity; growth reduced to less than or eq PMID:26341223
- HSP150: null, systematic mutation set, bacterial restriction endonuclease EcoRI; in vivo expression vector PMID:23586741; null, classical genetics, Zymolyase 20T (100μg/ml), decreased resistance to enzymatic treatment with Zymolyase relative to wt, in both the absence and p PMID:32859590
- HSP31: null, classical genetics, mutant displays increased zymolyase sensitivity, indicating cell wall defects PMID:24706893
- HSP32: null, classical genetics, mutant displays increased zymolyase sensitivity, indicating cell wall defects PMID:24706893
- HSP33: null, classical genetics, mutant displays increased zymolyase sensitivity, indicating cell wall defects PMID:24706893
- HTL1: null, systematic mutation set, bacterial restriction endonuclease EcoRI; in vivo expression vector PMID:23586741; null, systematic mutation set, zymolyase 20T, 3 on a scale of 1 to 3, where 3 indicates the highest sensitivity; growth reduced to less than or eq PMID:26341223
- HUR1: null, systematic mutation set, zymolyase 20T, 3 on a scale of 1 to 3, where 3 indicates the highest sensitivity; growth reduced to less than or eq PMID:26341223
- IDS2 (Ids2p): null, systematic mutation set, bacterial restriction endonuclease EcoRI; in vivo expression vector PMID:23586741
- IES6: null, systematic mutation set, zymolyase 20T, 1 on a scale of 1 to 3, where 3 indicates the highest sensitivity; growth reduced to 50-26% that of  PMID:26341223
- IFM1 (translation initiation factor 2): unspecified, classical genetics, zymolyase 20T (3 mg/ml), hypersensitive PMID:9335584
- IMG2: null, systematic mutation set, bacterial restriction endonuclease EcoRI; in vivo expression vector PMID:23586741
- IRE1: null, classical genetics, Zymolyase (1 mg/ml) PMID:18971375
- KAP123: null, classical genetics, null more sensitive to digestion with zymolyase, suggesting fragile cell wall PMID:19930464
- KEG1: conditional, classical genetics, permissive temperature (25°C) | Zymolyase 100T (1.0mg/ml) PMID:17893149
- KEX2: null, systematic mutation set, zymolyase 20T, 3 on a scale of 1 to 3, where 3 indicates the highest sensitivity; growth reduced to less than or eq PMID:26341223
- KRE1 (Kre1p): null, systematic mutation set, zymolyase 20T, 1 on a scale of 1 to 3, where 3 indicates the highest sensitivity; growth reduced to 50-26% that of  PMID:26341223
- KRE2: unspecified, classical genetics, zymolyase 20T (3 mg/ml), hypersensitive PMID:9335584
- KRE6: unspecified, classical genetics, zymolyase 20T (3 mg/ml), hypersensitive PMID:9335584; null, systematic mutation set, zymolyase 20T, 2 on a scale of 1 to 3, where 3 indicates the highest sensitivity; growth reduced to 25-11% that of  PMID:26341223
- LAS21: null, classical genetics, zymolyase 100T, sensitive to cell lysis after 3.5 hours in Zymolyase PMID:10734606; null, systematic mutation set, zymolyase 20T, 2 on a scale of 1 to 3, where 3 indicates the highest sensitivity; growth reduced to 25-11% that of  PMID:26341223
- LIP5 (lipoate synthase): null, systematic mutation set, bacterial restriction endonuclease EcoRI; in vivo expression vector PMID:23586741
- LRP1: null, systematic mutation set, bacterial restriction endonuclease EcoRI; in vivo expression vector PMID:23586741
- LSM7 (Sm-like protein LSM7): null, systematic mutation set, bacterial restriction endonuclease EcoRI; in vivo expression vector PMID:23586741; null, systematic mutation set, zymolyase 20T, 1 on a scale of 1 to 3, where 3 indicates the highest sensitivity; growth reduced to 50-26% that of  PMID:26341223
- MCT1: null, systematic mutation set, bacterial restriction endonuclease EcoRI; in vivo expression vector PMID:23586741
- MED2: null, systematic mutation set, zymolyase 20T, 1 on a scale of 1 to 3, where 3 indicates the highest sensitivity; growth reduced to 50-26% that of  PMID:26341223
- MET5 (sulfite reductase (NADPH) subunit beta): unspecified, classical genetics, zymolyase 20T (3 mg/ml), hypersensitive PMID:9335584
- MMS2: null, systematic mutation set, bacterial restriction endonuclease EcoRI; in vivo expression vector PMID:23586741
- MMS22: null, systematic mutation set, bacterial restriction endonuclease EcoRI; in vivo expression vector PMID:23586741
- MNN10: null, systematic mutation set, zymolyase 20T, 3 on a scale of 1 to 3, where 3 indicates the highest sensitivity; growth reduced to less than or eq PMID:26341223
- MNN11: null, systematic mutation set, zymolyase 20T, 2 on a scale of 1 to 3, where 3 indicates the highest sensitivity; growth reduced to 25-11% that of  PMID:26341223
- MNN9: null, systematic mutation set, zymolyase 20T, 3 on a scale of 1 to 3, where 3 indicates the highest sensitivity; growth reduced to less than or eq PMID:26341223
- MOG1: null, systematic mutation set, zymolyase 20T, 1 on a scale of 1 to 3, where 3 indicates the highest sensitivity; growth reduced to 50-26% that of  PMID:26341223
- MRE11: null, systematic mutation set, bacterial restriction endonuclease EcoRI; in vivo expression vector PMID:23586741
- MRPS35: null, systematic mutation set, bacterial restriction endonuclease EcoRI; in vivo expression vector PMID:23586741
- MRPS8: null, systematic mutation set, zymolyase 20T, 2 on a scale of 1 to 3, where 3 indicates the highest sensitivity; growth reduced to 25-11% that of  PMID:26341223
- MSN2: null, classical genetics, weakly acidic media (pH 4), cells were treated with lyticase PMID:16980434
- MUM3 (Mum3p): null, classical genetics, spores are sensitive to zymolyase PMID:15590821
- NAT3: null, systematic mutation set, zymolyase 20T, 2 on a scale of 1 to 3, where 3 indicates the highest sensitivity; growth reduced to 25-11% that of  PMID:26341223
- NBP2: null, systematic mutation set, zymolyase 20T, 2 on a scale of 1 to 3, where 3 indicates the highest sensitivity; growth reduced to 25-11% that of  PMID:26341223
- NCP1: null, classical genetics, zymolyase 20T, hypersensitive PMID:17895367
- NHA1: null, systematic mutation set, zymolyase 20T, 3 on a scale of 1 to 3, where 3 indicates the highest sensitivity; growth reduced to less than or eq PMID:26341223
- NOT5: null, systematic mutation set, bacterial restriction endonuclease EcoRI; in vivo expression vector PMID:23586741; null, systematic mutation set, zymolyase 20T, 3 on a scale of 1 to 3, where 3 indicates the highest sensitivity; growth reduced to less than or eq PMID:26341223
- NUP84: null, systematic mutation set, bacterial restriction endonuclease EcoRI; in vivo expression vector PMID:23586741
- OCH1: null, systematic mutation set, bacterial restriction endonuclease EcoRI; in vivo expression vector PMID:23586741; null, systematic mutation set, zymolyase 20T, 3 on a scale of 1 to 3, where 3 indicates the highest sensitivity; growth reduced to less than or eq PMID:26341223
- OPI11: null, systematic mutation set, zymolyase 20T, 1 on a scale of 1 to 3, where 3 indicates the highest sensitivity; growth reduced to 50-26% that of  PMID:26341223
- OPY2 (Opy2p): null, systematic mutation set, zymolyase 20T, 3 on a scale of 1 to 3, where 3 indicates the highest sensitivity; growth reduced to less than or eq PMID:26341223
- OST3: null, systematic mutation set, zymolyase 20T, 2 on a scale of 1 to 3, where 3 indicates the highest sensitivity; growth reduced to 25-11% that of  PMID:26341223
- OST4: null, systematic mutation set, zymolyase 20T, 2 on a scale of 1 to 3, where 3 indicates the highest sensitivity; growth reduced to 25-11% that of  PMID:26341223
- OSW1: null, classical genetics, spores are sensitive to zymolyase PMID:15590821
- OSW2: null, classical genetics, spores are sensitive to zymolyase PMID:15590821
- PAP2: null, systematic mutation set, zymolyase 20T, 2 on a scale of 1 to 3, where 3 indicates the highest sensitivity; growth reduced to 25-11% that of  PMID:26341223
- PAT1: null, classical genetics, zymolyase 20T (2 mg/ml) PMID:11523784
- PBS2: null, classical genetics, laminarase PMID:9090049; null, classical genetics, Zymolyase, hypersensitivity PMID:18184748; null, systematic mutation set, zymolyase 20T, 3 on a scale of 1 to 3, where 3 indicates the highest sensitivity; growth reduced to less than or eq PMID:26341223
- PGD1: null, systematic mutation set, zymolyase 20T, 1 on a scale of 1 to 3, where 3 indicates the highest sensitivity; growth reduced to 50-26% that of  PMID:26341223
- PGS1: unspecified, classical genetics, zymolyase 20T (3 mg/ml), hypersensitive PMID:9335584
- PHO85: null, systematic mutation set, zymolyase 20T, 1 on a scale of 1 to 3, where 3 indicates the highest sensitivity; growth reduced to 50-26% that of  PMID:26341223
